# Myc-type, basic helix-loop-helix (bHLH) domain

Organism: Homo sapiens
Source: Harmonizome dataset InterPro Predicted Protein Domain Annotations
Set type: protein domain
Association: protein-protein domain associations by sequence similarity to domain signatures
Measurement: association by computational motif search

Genes (115):
- MLX (MAX dimerization protein MLX)
- AHRR (aryl hydrocarbon receptor repressor)
- MAX (MYC associated transcriptional regulator X)
- HES6 (hes family bHLH transcription factor 6)
- ARNT2 (aryl hydrocarbon receptor nuclear translocator 2)
- NCOA2 (nuclear receptor coactivator 2)
- NEUROG2 (neurogenin 2)
- LYL1 (LYL1 basic helix-loop-helix family member)
- STRA8 (stimulated by retinoic acid 8)
- NEUROD2 (neuronal differentiation 2)
- HELT (helt bHLH transcription factor)
- MSGN1 (mesogenin 1)
- MESP2 (mesoderm posterior bHLH transcription factor 2)
- MLXIPL (MLX interacting protein like)
- ID4 (inhibitor of DNA binding 4)
- ASCL1 (achaete-scute family bHLH transcription factor 1)
- MGA (MAX dimerization protein MGA)
- NEUROD4 (neuronal differentiation 4)
- NPAS4 (neuronal PAS domain protein 4)
- TCF23 (transcription factor 23)
- ID1 (inhibitor of DNA binding 1)
- MXD4 (MAX dimerization protein 4)
- NPAS2 (neuronal PAS domain protein 2)
- MXD3 (MAX dimerization protein 3)
- MLXIP (MLX interacting protein)
- HES3 (hes family bHLH transcription factor 3)
- MYC (MYC proto-oncogene, bHLH transcription factor)
- ATOH1 (atonal bHLH transcription factor 1)
- TFEC (transcription factor EC)
- TCFL5 (transcription factor like 5)
- CLOCK (clock circadian regulator)
- HIF1A (hypoxia inducible factor 1 subunit alpha)
- SIM1 (SIM bHLH transcription factor 1)
- MXD1 (MAX dimerization protein 1)
- MESP1 (mesoderm posterior bHLH transcription factor 1)
- SREBF1 (sterol regulatory element binding transcription factor 1)
- MSC (musculin)
- TCF4 (transcription factor 4)
- SOHLH1 (spermatogenesis and oogenesis specific basic helix-loop-helix 1)
- SREBF2 (sterol regulatory element binding transcription factor 2)
- BMAL1 (basic helix-loop-helix ARNT like 1)
- NEUROG3 (neurogenin 3)
- ID2 (inhibitor of DNA binding 2)
- EBF2 (EBF transcription factor 2)
- TWIST2 (twist family bHLH transcription factor 2)
- MXI1 (MAX interactor 1, dimerization protein)
- NEUROD1 (neuronal differentiation 1)
- HES5 (hes family bHLH transcription factor 5)
- TWIST1 (twist family bHLH transcription factor 1)
- HES2 (hes family bHLH transcription factor 2)
- ATOH7 (atonal bHLH transcription factor 7)
- HEY2 (hes related family bHLH transcription factor with YRPW motif 2)
- HAND2 (heart and neural crest derivatives expressed 2)
- MYOG (myogenin)
- CCDC169-SOHLH2 (CCDC169-SOHLH2 readthrough)
- HIF3A (hypoxia inducible factor 3 subunit alpha)
- EBF4 (EBF transcription factor 4)
- BHLHE22 (basic helix-loop-helix family member e22)
- NHLH1 (nescient helix-loop-helix 1)
- ASCL4 (achaete-scute family bHLH transcription factor 4)
- FERD3L (Fer3 like bHLH transcription factor)
- SCX (scleraxis bHLH transcription factor)
- TAL2 (TAL bHLH transcription factor 2)
- ASCL3 (achaete-scute family bHLH transcription factor 3)
- USF2 (upstream transcription factor 2, c-fos interacting)
- FIGLA (folliculogenesis specific bHLH transcription factor)
- ASCL2 (achaete-scute family bHLH transcription factor 2)
- ATOH8 (atonal bHLH transcription factor 8)
- HEYL (hes related family bHLH transcription factor with YRPW motif like)
- MYCN (MYCN proto-oncogene, bHLH transcription factor)
- BMAL2 (basic helix-loop-helix ARNT like 2)
- BHLHE23 (basic helix-loop-helix family member e23)
- NEUROG1 (neurogenin 1)
- TFEB (transcription factor EB)
- AHR (aryl hydrocarbon receptor)
- ARNT (aryl hydrocarbon receptor nuclear translocator)
- EPAS1 (endothelial PAS domain protein 1)
- NEUROD6 (neuronal differentiation 6)
- MNT (MAX network transcriptional repressor)
- NCOA3 (nuclear receptor coactivator 3)
- OLIG3 (oligodendrocyte transcription factor 3)
- EBF3 (EBF transcription factor 3)
- OLIG1 (oligodendrocyte transcription factor 1)
- EBF1 (EBF transcription factor 1)
- MYF5 (myogenic factor 5)
- BHLHA9 (basic helix-loop-helix family member a9)
- TCF12 (transcription factor 12)
- HES7 (hes family bHLH transcription factor 7)
- HEY1 (hes related family bHLH transcription factor with YRPW motif 1)
- BHLHE41 (basic helix-loop-helix family member e41)
- TCF15 (transcription factor 15)
- TFE3 (transcription factor binding to IGHM enhancer 3)
- TAL1 (TAL bHLH transcription factor 1, erythroid differentiation factor)
- NCOA1 (nuclear receptor coactivator 1)
- TCF21 (transcription factor 21)
- SIM2 (SIM bHLH transcription factor 2)
- NHLH2 (nescient helix-loop-helix 2)
- TCF3 (transcription factor 3)
- USF1 (upstream transcription factor 1)
- MITF (melanocyte inducing transcription factor)
- OLIG2 (oligodendrocyte transcription factor 2)
- MYF6 (myogenic factor 6)
- HES1 (hes family bHLH transcription factor 1)
- MYCL (MYCL proto-oncogene, bHLH transcription factor)
- BHLHA15 (basic helix-loop-helix family member a15)
- MYOD1 (myogenic differentiation 1)
- TFAP4 (transcription factor AP-4)
- NPAS3 (neuronal PAS domain protein 3)
- BHLHE40 (basic helix-loop-helix family member e40)
- TCF24 (transcription factor 24)
- PTF1A (pancreas associated transcription factor 1a)
- HES4 (hes family bHLH transcription factor 4)
- HAND1 (heart and neural crest derivatives expressed 1)
- ID3 (inhibitor of DNA binding 3)
- NPAS1 (neuronal PAS domain protein 1)

Link: https://www.ebi.ac.uk/interpro/entry/IPR011598
